GO term: trans-Golgi network membrane
Species: Candida tropicalis MYA-3404
Database: Gene Ontology annotations
Description: The lipid bilayer surrounding any of the compartments that make up the trans-Golgi network.
Identifier: GO:0032588
Synonyms: trans Golgi network membrane
Parent terms: is a organelle membrane; part of trans-Golgi network
Aspect: cellular component
Evidence codes: IEA electronic annotation

Genes annotated directly (1):
- CTRG_04016 (putative serine/threonine protein kinase): located in, IEA
